Apoptosis of Renal Tubule Epithelial Cell in Pyelonephritis
Homo sapiens, Enrichr library Elsevier Pathway Collection

Set type: genes taking part in a curated pathway
Resource: http://www.transgene.ru/disease-pathways/

Genes (30):
- APAF1 (apoptotic peptidase activating factor 1)
- ATF4 (activating transcription factor 4)
- ATF6 (activating transcription factor 6)
- BAX (BCL2 associated X, apoptosis regulator)
- BCL2 (BCL2 apoptosis regulator)
- BCL2L1 (BCL2 like 1)
- CANX (calnexin)
- CASP12 (caspase 12 (gene/pseudogene))
- CASP3 (caspase 3)
- CASP9 (caspase 9)
- CYCS (cytochrome c, somatic)
- DDIT3 (DNA damage inducible transcript 3)
- EIF2AK3 (eukaryotic translation initiation factor 2 alpha kinase 3)
- ERN1 (endoplasmic reticulum to nucleus signaling 1)
- HSP90B1 (heat shock protein 90 beta family member 1)
- HSPA5 (heat shock protein family A (Hsp70) member 5)
- MAP2K3 (mitogen-activated protein kinase kinase 3)
- MAP2K4 (mitogen-activated protein kinase kinase 4)
- MAP3K5 (mitogen-activated protein kinase kinase kinase 5)
- MAP3K7 (mitogen-activated protein kinase kinase kinase 7)
- MAPK10 (mitogen-activated protein kinase 10)
- MAPK8 (mitogen-activated protein kinase 8)
- MAPK9 (mitogen-activated protein kinase 9)
- RIPK1 (receptor interacting serine/threonine kinase 1)
- TNF (tumor necrosis factor)
- TNFRSF1A (TNF receptor superfamily member 1A)
- TRADD (TNFRSF1A associated via death domain)
- TRAF2 (TNF receptor associated factor 2)
- VDAC1 (voltage dependent anion channel 1)
- XBP1 (X-box binding protein 1)
